microRNA set: Acadm
Species: Mus musculus
Database: miEAA, NPInter precursor

microRNAs (2):
mmu-mir-132, mmu-mir-212
